Organism: Caenorhabditis elegans
Source: Alliance of Genome Resources curated wild-type expression

Genes expressed here (36):
- ace-2 (Carboxylic ester hydrolase): (Nematoda Life Stage, in situ reporter) PMID:26705699
- acr-2 (Acetylcholine receptor subunit beta-type acr-2): (Nematoda Life Stage, in situ reporter) PMID:33378642
- bnc-1 (Basonuclin zinc finger protein homolog): (adult Ce, expression assay) PMID:28677525; (larva Ce, expression assay) PMID:28677525
- ceh-100 (Homeobox domain-containing protein): (L4 larva Ce, expression assay) PMID:32814896
- ceh-13 (Homeobox protein ceh-13): (L4 larva Ce, in situ reporter) PMID:32814896
- ceh-18 (Homeobox protein ceh-18;POU domain protein): (L4 larva Ce, in situ reporter) PMID:32814896
- ceh-20 (Homeobox protein ceh-20): (L4 larva Ce, expression assay) PMID:32814896
- ceh-21 (Homeobox protein ceh-21): (L4 larva Ce, in situ reporter) PMID:32814896
- ceh-30 (Homeobox protein ceh-30): (L4 larva Ce, in situ reporter) PMID:32814896
- ceh-38 (Homeobox protein ceh-38;One cut domain family member): (L4 larva Ce, in situ reporter) PMID:32814896
- ceh-39 (Homeobox protein ceh-39): (L4 larva Ce, in situ reporter) PMID:32814896
- ceh-41 (Homeobox domain-containing protein): (L4 larva Ce, in situ reporter) PMID:32814896
- ceh-44 (Homeobox protein cut-like ceh-44): (L4 larva Ce, expression assay) PMID:32814896
- ceh-48 (One cut domain family member): (L4 larva Ce, in situ reporter) PMID:32814896
- ceh-58 (Homeobox domain-containing protein): (L4 larva Ce, expression assay) PMID:32814896
- ceh-74 (Homeobox domain-containing protein): (L4 larva Ce, in situ reporter) PMID:32814896
- ceh-82 (Homeobox domain-containing protein): (L4 larva Ce, in situ reporter) PMID:32814896
- ceh-88 (Homeobox domain-containing protein): (L4 larva Ce, in situ reporter) PMID:32814896
- ceh-89 (Homeodomain-only protein): (L4 larva Ce, expression assay) PMID:32814896
- cfi-1 (AT-rich interactive domain-containing protein cfi-1): (adult Ce, in situ reporter) PMID:28677525; (larva Ce, in situ reporter) PMID:28677525
- cho-1 (High-affinity choline transporter 1): (Nematoda Life Stage, in situ reporter) PMID:26705699
- dbl-1 (Protein dbl-1): (Nematoda Life Stage, in situ reporter) PMID:9847238
- del-1 (Amiloride-sensitive sodium channel subunit alpha;Degenerin del-1): (L3 larva Ce, in situ reporter) PMID:28677525; (L2 larva Ce, in situ reporter) PMID:28677525; 2 more
- exc-7 (RRM domain-containing protein): (newly molted young adult hermaphrodite Ce, expression assay) PMID:32550450; (Nematoda Life Stage, immunohistochemistry) PMID:10403820
- lin-39 (Homeobox protein lin-39): (Nematoda Life Stage, expression assay) PMID:31902393
- lin-41 (Protein lin-41): (Nematoda Life Stage, expression assay) PMID:35622497
- mab-21 (Protein male abnormal 21): (Nematoda Life Stage, in situ reporter) PMID:11500979
- mab-5 (Homeobox protein mab-5): (L4 larva Ce, in situ reporter) PMID:32814896
- nsy-7 (Transcription factor nsy-7): (L4 larva Ce, in situ reporter) PMID:32814896
- pag-3 (Zinc finger protein GFI1 homolog pag-3): (Nematoda Life Stage, in situ reporter) PMID:9169852; (Nematoda Life Stage, immunohistochemistry) PMID:11923211
- ptl-1 (Microtubule-associated protein): (Nematoda Life Stage, in situ reporter) PMID:18807071
- unc-17 (Vesicular acetylcholine transporter unc-17): (Nematoda Life Stage, in situ reporter) PMID:26705699
- unc-4 (Homeobox protein unc-4): (L4 larva Ce, expression assay) PMID:32814896
- unc-6 (Netrin unc-6): (Nematoda Life Stage, in situ reporter) PMID:8562088
- unc-62 (Homeobox protein unc-62): (L4 larva Ce, in situ reporter) PMID:32814896
- zfh-2 (Zinc Finger and Homeobox;Zinc finger homeobox protein 4;Zinc finger protein): (L4 larva Ce, expression assay) PMID:32814896

Structure: VA2
Ventral cord motor neuron, innervates ventral body muscles
Identifier: WBbt:0004870
Parent terms: is a ventral cord neuron; is a VA neuron
